congenital myasthenic syndrome
Rattus norvegicus, Rat Genome Database disease ontology annotations

A neuromuscular junction disease that is characterized by weakness and easy fatiguability resulting from a genetic defect at the junction where the nerve stimulates muscle activity that result in muscle weakness and may affect nerve cells (presynaptic), muscle cells (postsynaptic) or the space between nerve and muscle cells (synaptic).

Identifier: DOID:3635
Synonyms: congenital myasthenia; congenital myasthenia gravi; congenital myasthenia gravis; congenital myasthenic syndrome, dominant/recessive; congenital myasthenic syndromes; congenital slow-channel myasthenic syndrome
Parent terms: is a physical disorder; is a neuromuscular junction disease
Child terms with annotated genes: Compton-North congenital myopathy (1); congenital myasthenic syndrome 22 (1); congenital myasthenic syndrome 8 (1); congenital myasthenic syndrome 15 (1); congenital myasthenic syndrome 7 (1); congenital myasthenic syndrome 12 (1); congenital myasthenic syndrome 20 (2); congenital myasthenic syndrome 1A (2); congenital myasthenic syndrome 3C (1); congenital myasthenic syndrome 3B (1); congenital myasthenic syndrome 3A (1); congenital myasthenic syndrome 5 (2); congenital myasthenic syndrome 10 (2); congenital myasthenic syndrome 14 (1); congenital myasthenic syndrome 9 (1); congenital myasthenic syndrome 6 (1); congenital myasthenic syndrome 21 (1); congenital myasthenic syndrome 19 (2); congenital myasthenic syndrome 17 (1); congenital myasthenic syndrome 11 (1); congenital myasthenic syndrome 13 (2); congenital myasthenic syndrome 2C (1); congenital myasthenic syndrome 2A (2); congenital myasthenic syndrome 16 (2); developmental and epileptic encephalopathy 117 (1); Presynaptic Congenital Myasthenic Syndrome 7B, Autosomal Recessive (1); Congenital Myasthenic Syndrome 25 (1); Congenital Myasthenic Syndrome, Fast-Channel (3); Congenital Myasthenic Syndrome, with Facial Dysmorphism, associated with Acetylcholine Receptor Deficiency (4); congenital myasthenic syndrome 4 (6); Congenital Myasthenic Syndrome 23 (1); Congenital Myasthenic Syndrome 24 (1)
Evidence codes: ISO sequence orthology

Genes annotated directly (15):
- Agrn (agrin): ISO from CTD; ISO from ClinVar PMID:24951643
- C10h17orf107 (similar to human chromosome 17 open reading frame 107): ISO from ClinVar PMID:10496269
- Chat (choline O-acetyltransferase): ISO from ClinVar PMID:11172068; ISO from ClinVar PMID:12548525
- Chrna1 (cholinergic receptor nicotinic alpha 1 subunit): ISO from ClinVar PMID:24033266
- Chrnd (cholinergic receptor nicotinic delta subunit): ISO from CTD; ISO from ClinVar PMID:25182519
- Chrne (cholinergic receptor nicotinic epsilon subunit): ISO from ClinVar PMID:10496269
- Chrng (cholinergic receptor nicotinic gamma subunit): ISO from CTD PMID:16826520
- Colq (collagen like tail subunit of asymmetric acetylcholinesterase): ISO from ClinVar PMID:10441569
- Dok7 (docking protein 7): ISO from ClinVar PMID:16794080
- Gfpt1 (glutamine fructose-6-phosphate transaminase 1): ISO from ClinVar PMID:21310273; ISO from CTD PMID:29905857
- Lama5 (laminin subunit alpha 5): ISO from ClinVar PMID:28492532
- Myo9a (myosin IXA): ISO from ClinVar PMID:25741868
- Rapsn (receptor-associated protein of the synapse): ISO from ClinVar PMID:11791205
- Scn4a (sodium voltage-gated channel alpha subunit 4): ISO from CTD PMID:12766226
- Syt2 (synaptotagmin 2): ISO from CTD; ISO from ClinVar

Genes annotated directly: ISO from CTD (10):
Alg14, Alg2, Chrnb1, Col13a1, Dpagt1, Lrp4, Prepl, Slc18a3, Slc5a7, Snap25

Further genes annotated to more specific terms (11):
- Asl (argininosuccinate lyase)
- Cast (calpastatin)
- Cntn1 (contactin 1)
- Gys1 (glycogen synthase 1)
- Hacl1 (2-hydroxyacyl-CoA lyase 1)
- Musk (muscle associated receptor tyrosine kinase)
- Rad52 (RAD52 DNA repair protein)
- Ranbp2 (RAN binding protein 2)
- Slc22a5 (solute carrier family 22 member 5)
- Slc25a1 (solute carrier family 25 member 1)
- Vamp1 (vesicle-associated membrane protein 1)
